# Kringle domain containing

Organism: Homo sapiens
Source: HGNC gene groups

Kringles are autonomous structural domains, found throughout the blood clotting and fibrinolytic proteins. Kringle domains are believed to play a role in binding mediators (e.g., membranes, other proteins or phospholipids), and in the regulation of proteolytic activity. Kringle domains are characterised by a triple loop, 3-disulphide bridge structure, whose conformation is defined by a number of hydrogen bonds and small pieces of anti-parallel β-sheet. They are found in a varying number of copies in some plasma proteins including prothrombin and urokinase-type plasminogen activator, which are serine proteases belonging to MEROPS peptidase family S1A.

Members (16):
F12, F2, HABP2, HGF, HGFAC, KREMEN1, KREMEN2, LPA, MST1, PIK3IP1, PLAT, PLAU, PLG, PRSS12, ROR1, ROR2

Identifier: HGNC group 3654
